neurotransmitter:sodium symporter activity
Sus scrofa, Gene Ontology annotations

Enables the transfer of a solute or solutes from one side of a membrane to the other according to the reaction: neurotransmitter(out) + Na+(out) = neurotransmitter(in) + Na+(in).

Identifier: GO:0005328
Synonyms: sodium/neurotransmitter symporter activity
Parent terms: is a neurotransmitter transmembrane transporter activity; is a solute:sodium symporter activity
Aspect: molecular function
Evidence codes: IEA electronic annotation

Genes annotated directly (1):
- SLC6A2 (solute carrier family 6 member 2): enables, IEA
